Compound: CHEMBL408891
Species: Homo sapiens
Database: DSigDB
Evidence: Therapeutic Target Database

Inhibitor (4):
NPY4R, NPY2R, NPY1R, NPY4R2
